# NTRK1

Organism: Homo sapiens
Source: Harmonizome dataset PhosphoSitePlus Substrates of Kinases
Set type: kinase
Association: substrate-kinase associations from low-throughput or high-throughput phosphoproteomics data
Measurement: association by data aggregation

neurotrophic tyrosine kinase, receptor, type 1. This gene encodes a member of the neurotrophic tyrosine kinase receptor (NTKR) family. This kinase is a membrane-bound receptor that, upon neurotrophin binding, phosphorylates itself and members of the MAPK pathway. The presence of this kinase leads to cell differentiation and may play a role in specifying sensory neuron subtypes. Mutations in this gene have been associated with congenital insensitivity to pain, anhidrosis, self-mutilating behavior, mental retardation and cancer. Alternate transcriptional splice variants of this gene have been found, but only three have been characterized to date. [provided by RefSeq, Jul 2008] (NCBI Entrez Gene Database, 4914)

Genes (5):
APP, CTNNB1, NTRK1, SHC1, SHC3

Link: http://www.ncbi.nlm.nih.gov/gene/4914
